Organism: Homo sapiens
Source: Enrichr library COMPARTMENTS Curated 2025
Set type: proteins located in a subcellular compartment
Resource: https://compartments.jensenlab.org/Search

Genes (1000):
FAM20B, MRPS7, PDGFRB, CDC25A, PSMB4, TRIM16, U2AF1, SERPINI1, RPS3, SAE1, ABCA6, NUDT9, ZPR1, NOCT, HINFP, S100A1, FRMD7, GEMIN7, PIH1D1, MCAT, MCM3AP, LACTB2, WIPI2, SAP30, GATA6,
CAPRIN2, BMAL2, ABCB8, COL6A3, CP, MRPL35, NR2F6, DNAJC8, TAL1, ZMYM2, TAF12, TRMT2B, SYNPO2, IL12A, PFKL, TP63, MRPL41, RPS2, TRMT112, MRPL9, LIN37, ZIC1, DUSP2, ITIH4, ISG20,
CLPX, DGUOK, ARHGAP11B, PCLAF, TRIM11, THOC7, PRDM15, NUP93, CTDSP1, KLF15, MDM2, PEX7, RCC1L, EGF, BARX2, SLU7, IRF2BP1, ATP6V1A, MFAP1, MRPL48, CYP2W1, PAOX, MAP4K5, HINT1, ECI2,
OGG1, ADH1B, AQP3, SH3BGRL3, ITGB6, E4F1, TIMM23, GID8, ABHD11, WNT7A, FLT3, MDFIC, LUM, PYGO1, ARMC12, NUDT21, SRRM2, RPL11, ASF1B, IGFBP7, FANCC, BPTF, EPPK1, FEV, MTERF3,
HOXB13, MRPL11, POLK, MBD4, CCAR1, EPN3, FGB, STOML2, KMT2D, AGK, LYRM7, CDK2, HSFY1, CXXC5, HIKESHI, TEX12, SLX4, PLK4, GTPBP2, SRF, PRDX5, MRPL24, SCN1A, DNAJC10, ZCCHC4,
PDXK, GPC2, DCK, RNF7, COPS3, HNRNPH3, MRPL12, MRPL42, PRSS23, MPV17L2, ELAVL1, U2AF1L4, SRP14, ADD1, SOX7, KLHL41, ZDHHC5, CLEC3B, ZIC3, ABCE1, FNDC1, LYL1, DCTN5, LRPAP1, CDT1,
HOOK3, HNMT, MBNL1, MGAT4A, MRPL55, HPX, MRPS30, MRPL58, CDCA5, NFATC3, ECSIT, MRPL30, IL16, VPS25, HSPB8, CHCHD10, ETHE1, NAA15, PSKH1, CHMP1A, TEFM, ARHGAP15, ATAD2, WDR12, UBXN7,
IL15, CYTH3, DBH, RNASE3, NOTCH3, UBLCP1, PDE9A, HSP90B1, GATAD1, CCT8, SOX17, AGPAT5, TXNL4B, TXK, ACOT12, DSCC1, GMEB2, MRPL50, ETAA1, SMCHD1, PUM3, PRDM5, RAD18, DAPK2, PCDH1,
CALCOCO2, STAT3, BIRC3, LIMD1, POLR2J, MRPL16, H2BC5, NUBPL, HOXA10, TRUB2, CREBRF, BTAF1, PDCL3, MED30, HAO2, USP24, PPRC1, NSUN4, PKP1, ATOH8, TK2, MRPS17, PEX2, ACOT8, ACOX1,
C1QBP, EPAS1, ZRANB3, SNAPC4, EIF4E, ATF7, CCT2, MRM1, DLAT, SMAD6, DNMT3A, MIPEP, AGRP, RB1, NARS2, SLC2A4RG, HIRIP3, SETDB1, PPARG, KAT6B, IKBIP, RUNX1, ALKBH7, KLHDC2, BUB1,
CEP89, PRSS57, HSF2BP, MTA2, MMUT, SERGEF, PRCC, TOR1A, L3MBTL1, IL17RD, MATR3, STAP1, S100A11, CLPP, NEUROD1, POU4F2, MTG2, ZNF22, SHH, TRAPPC1, HAX1, TBCA, RFX5, DDX18, UBTF,
USP15, TRMT61B, ZG16, GTF3C3, MIURF, NDUFA13, WAPL, UAP1, ANP32E, AK8, TRIM8, CPEB3, MRPL21, MCCC1, SERPINB13, HIRA, SMARCA5, ORC5, FOSL2, CAMTA1, UCHL1, MRPS16, HSPA5, SLC27A2, DGCR8,
CHP2, NEIL2, KDM1B, SDHAF2, GON7, PIWIL4, PRDM9, DCPS, MED7, ANKRD10, DHX38, VCX, NOP58, MYRF, PCCB, IGFBP1, SPRTN, MED15, TIMM44, LDHAL6B, MRPS18A, CBR3, WDR48, ABHD10, ARID3A,
MSH3, CCR2, RAG1, STAT5B, IGF2BP1, HSFY2, CAMK4, HABP4, LALBA, AGXT, RPS23, RNF126, CYTIP, DAGLB, JAZF1, OTP, TATDN2, TCF7L1, ZHX1, NPAT, CCDC8, PRKCI, TRIP11, SNRPD2, OXA1L,
SNIP1, CHCHD4, NIPSNAP1, AGPS, TYMS, TYSND1, TNFRSF8, VPS51, RUBCN, RORB, EEF1AKMT3, COG5, MELTF, LRCH4, MRPL45, HMGB2, USP17L27, RANBP2, CCDC12, NDUFA9, ATXN2L, RIOK2, RAB5A, COASY, ECI1,
FOXA3, THOC3, AKAP8, ERI1, GTF2H1, ARID5B, CHCHD2, MUC17, COL5A3, ABI2, RPTOR, ADAMTS5, RBM45, OSBPL11, ETFB, CASC3, ARL14EP, APP, NCOR1, PPARGC1A, FABP5, HDGFL3, TRIM68, UBE2E1, FASTKD2,
UBE2S, CLIC4, POLR3K, MAGEA2, XPO6, KIF2B, DIABLO, TXNDC16, ZFP69B, METTL18, USP13, GJA1, CHRAC1, COQ5, KERA, ZNF256, GALNS, HOXC10, EIF3E, CHFR, ACOD1, MRPL19, PTPN4, CENPH, SMAD1,
PSMD3, NVL, MRNIP, SUB1, PCSK9, MRPS6, TOR2A, UBE2B, PGK1, TP53, LEF1, DEFA6, SENP2, MED13L, PA2G4, CENPV, TLX3, KIT, CAPN3, NUP205, WNT4, CTBP1, METTL3, PRTN3, SPRED1,
NCOA5, FLAD1, ZNF655, GET4, DCUN1D1, FAM76B, AURKAIP1, IL37, NACC1, MRPL33, AGL, RPUSD3, ANKRD44, BRD4, STK17B, ARTN, ZRSR2, SIRT4, NME6, NOB1, ACTR1B, CBX8, THEM5, WNT3A, WASHC2A,
USP42, GGPS1, METTL15, MEF2D, LGR5, ATP6V0A1, KAT2B, SDHA, MRPS33, GATM, NIPBL, KLF1, FERMT3, PANK2, RTN4IP1, PPM1B, TOR3A, CBFA2T3, PCCA, STOX1, ATXN7, ICE1, FBF1, AKNA, NDUFAF8,
NIPSNAP2, MRPL38, MED20, PML, UQCRC2, DHX30, PPP4C, SPTBN4, FMN2, MRPL39, USP17L26, VEGFD, MRPL34, TFAM, PMS2, SLC9A1, IRS1, NUP35, MED27, MRPL54, ACAA2, CASP6, MRPL20, MRPL4, NAAA,
FMR1, STRN3, POLR1A, LRG1, EPB41L5, ARNT2, FBXW7, SLF1, POLR3E, NDUFS3, APEH, NRDE2, RPUSD4, PRL, FTH1, IWS1, SPAM1, RDH5, KMT5B, PRDX3, USP17L25, HAO1, NONO, ZCRB1, POLR2M,
METTL4, RPS11, SINHCAF, CSNK1A1, PPP1CC, RNF187, AFF2, ARID4B, NDUFB7, FEM1B, WNT5A, POLA2, CEP164, ACSS3, RNF169, CDK6, ABCD3, USO1, RBM48, DUSP11, COL1A2, EN2, MRPL51, HSD17B8, PITRM1,
DUSP16, TRIM69, GEMIN6, IDH3A, MCOLN1, SDE2, RNASEH2A, NUDT22, TCERG1, PNMA1, TRAIP, GAA, ZNF281, RMND5A, SOD1, MTIF2, STAT6, FABP1, GPC1, PSMB6, MRPS18C, SF3B4, MRPL10, TERF2IP, TGFB1I1,
PDCD6, IGFBP4, ERCC8, RPS27A, HTRA2, HERC6, USP17L28, TSR1, CRTC3, REL, PABPC5, FOS, SRSF1, SETD9, MYCN, ABCB4, CDKL2, DCAF13, NDUFB8, METTL21A, FSTL1, DDB1, JMJD8, FASTKD4, ZFC3H1,
PRDM16, MRPL47, EGFR, TAF6L, UPF3B, SNRPF, BCKDHA, COL6A2, TXNL4A, PTX3, ENDOV, TP53INP2, TARBP2, GFI1, KHDRBS2, TRIM65, COL14A1, WNT1, NOC2L, NOM1, PCBD1, MMP16, SIRT5, ETNPPL, WRN,
P4HA1, DEFB4A, NUP98, MED9, LSG1, GPRC5B, CSTA, DDX27, MRPL18, SCAF4, COPS9, ACAD8, VIRMA, NAB2, MRPL43, ANKRD11, DEFB1, TMEM92, HNRNPUL2, NUTF2, MAN2B2, NSMCE2, RLBP1, CLPB, ALDH18A1,
GDNF, FANCD2, MED21, COX19, PAX8, TIMM29, MYOC, MRPS14, USH1G, CSF1R, FAM32A, SGO1, ACSM1, TERF1, PPIL3, PDIA5, SYNE2, ITPKC, GFM1, PIK3C2A, TRMT5, NRG1, DAXX, BATF, UQCRFS1,
INPPL1, THRSP, MRPS11, LEO1, HDAC3, ERAL1, TOR1B, HAT1, PPP1R16B, SIMC1, TNNC1, SH3D19, KLHL20, HEXIM2, CDH6, CDK2AP2, MCL1, SRI, KPNB1, CBX4, MRPS5, GLRX5, MASP1, HSPB3, HLCS,
PWWP2B, SCNN1G, POLR2D, IL7R, PHAX, HSPA9, TSEN2, MRM3, PHB2, NPM1, CSTB, MRPL3, MICU1, ZNF174, CCNDBP1, VPS54, NUF2, DTX3L, TXNDC12, XPO5, PCNP, OS9, MZB1, MARS2, PRELID1,
GPN1, OGDHL, ERLEC1, CEP131, RBM27, CBR4, ANLN, BLOC1S1, USP43, OLA1, NUP107, COLGALT1, MAIP1, UBE2L6, TPRN, PPID, TAF10, FBXO3, NAA11, DGKE, ANKRD7, PNO1, HOXD4, CTSK, PEX5,
ZNF45, WDR70, IRF8, SAP30L, MRPS21, CALR3, MED26, NOL3, RNASE2, PDS5A, SOD2, PDIA3, MED8, PCF11, ACSS1, UFD1, TFEC, PDHA2, COL22A1, OXSM, SCG2, PELP1, PSME3, SSU72, DDX49,
HIF1AN, SIM2, AIFM2, STAU2, GRHL3, MBTD1, PHB1, GHDC, SPIDR, ERCC3, TOP2B, LRWD1, GRIK5, MECOM, DAO, USP17L24, NOX4, ACOT11, MRPL17, PRKAG2, DERPC, IBTK, AKR1B1, OLFM2, THRA,
CUL3, DBF4, ARPC5, PTCD1, PRPF6, BNIP2, CWF19L2, ESCO1, STAM2, CENPU, HDAC4, PPIH, DUSP6, ZBTB16, LRRK2, PRAC1, GIT2, COPS6, RAD21, EHBP1, PLEKHH2, JADE2, MAGEA2B, FOXRED2, MTRES1,
ATP5PB, GSTT2B, WDFY3, TBXT, IFFO1, CREB3L4, SOAT1, PRDM14, HPGD, KAT6A, USP17L29, ZNF451, MLLT10, XPC, CCKAR, ATM, PACSIN2, RETREG1, USPL1, AIFM1, ZNF703, MGMT, TICRR, CALM3, MAPKAP1,
MIS18A, NUDT7, SLIRP, KYNU, TRA2A, BIRC5, ABCF1, NIFK, MRPL53, SNRNP40, OSBP, AGA, GRID1, ETFBKMT, GMEB1, PF4, QARS1, POGLUT1, MAEA, NSUN2, F13A1, BRPF3, ERBB2, NRDC, TIMP3,
ANKRD2, NDUFA8, PNPT1, PDHB, CPSF2, TINF2, CDH2, POGZ, CCNO, MXD1, LSM3, ELAC1, PANO1, VCAN, DEFA4, MPLKIP, MRPS22, PPIB, LLPH, S100B, PMM2, UBP1, PLD3, TAF1B, NEIL3,
MRPL15, SF3B3, LRIG1, ERAP1, HPGDS, HIBADH, PSMA5, LSM11, PTPN23, NRBF2, GEMIN5, MANF, POLR2G, SOX30, CXADR, CCNT2, PHLDA1, THAP11, SHLD2, PLK1, AIRE, GUSB, USP17L30, MGLL, SUMF1,
CD163L1, TPX2, COMMD9, CPSF4, PDE12, SERPINB3, MAD2L1, SCGB3A2, HAGH, CYP11A1, MRPL49, FNBP4, ZDHHC19, PPBP, PKNOX2, MRPL14, STC2, COPS2, ATMIN, CS, ABCB6, FANCM, PATZ1, ALKBH3, FPGS,
METTL8, CPSF6, UTP15, CIAO2A, MFGE8, MIDEAS, FOXI1, PRIMPOL, EIF2D, RRAGA, MECR, NUDT1, USP12, FBXO7, SELENOF, LIPC, UBXN1, MED11, H6PD, ARPC2, BLVRB, MICU2, TEP1, ING3, POLD3

Gene list: INTRACELLULAR ORGANELLE LUMEN
